Organism: Mus musculus
Source: miEAA, miRTarBase mature

microRNAs (4):
- mmu-miR-340-5p
- mmu-miR-369-3p
- mmu-miR-374b-5p
- mmu-miR-466l-3p

microRNA set: Jmjd4
